multi-species biofilm formation
Candida albicans SC5314, Gene Ontology annotations

A process in which planktonically growing microorganisms of different species grow at a liquid-air interface or on a solid substrate under the flow of a liquid and produce extracellular polymers that facilitate matrix formation, resulting in a change in the organisms' growth rate and gene transcription.

Identifier: GO:0044399
Parent terms: is a biofilm formation; is a biological process involved in symbiotic interaction
Child terms with annotated genes: cell adhesion involved in multi-species biofilm formation (13)
Aspect: biological process
Evidence codes: IMP mutant phenotype

Genes annotated directly (2):
- ALS1 (adhesin factor ALS1): acts upstream of or within, IMP PMID:37374893
- HWP1 (adhesin factor HWP1): acts upstream of or within, IMP PMID:37374893

Further genes annotated to more specific terms (12):
ALS2, ALS3, ALS4, ALS5, ALS6, ALS7, ALS9, CUP5, MNT1, MNT2, VMA11, VMA4
